# Adrenocortical cytomegaly

Organism: Homo sapiens
Source: DisGeNET, all sources
Class: Finding

Score 0.1 to 0.3 (6):
CDKN1C, IGF2, KCNQ1, KCNQ1OT1, H19, H19-ICR

UMLS: C1851720
